Organism: Mus musculus
Source: MSigDB 2026.2.Mm, GO biological process

Members (102):
Ankfy1, Ap1s1, Ap5z1, Arfip1, Arfrp1, Arl1, Arl8b, Atp9a, Baiap3, Bet1l, Bltp3b, Cln5, Cltc, Dctn1, Dennd2a, Dennd5a, Dop1a, Dop1b, Ehd3, Eipr1, Erc1, Evi5, Gbf1, Gcc2, Gga1,
Gosr1, Heatr5a, Heatr5b, Leprot, Leprotl1, Lrrk2, Magel2, Mon2, Pheta1, Pheta2, Pikfyve, Prepl, Rab14, Rab29, Rab4b, Rab6a, Rab6b, Rab7, Rab7b, Rab9, Rab9b, Rbsn, Rcsd1, Rgp1, Rhobtb3,
Ric1, Rnf126, Rufy1, Sgsm2, Slc66a2, Snx1, Snx12, Snx2, Snx3, Snx32, Snx5, Snx6, Snx8, Sorl1, Spag9, Stx16, Stx5a, Stx6, Tbc1d10a, Tbc1d10b, Tbc1d10c, Tbc1d14, Tbc1d17, Tbc1d23, Tbc1d5,
Tmem50a, Tmem50b, Tmem87a, Tmem87b, Tmf1, Trappc10, Trappc2, Trappc2l, Trappc9, Trim27, Ube2o, Usp7, Vamp3, Vps26a, Vps26b, Vps29, Vps35, Vps51, Vps52, Vps53, Vps54, Vti1a, Vti1b, Washc1, Washc2,
Wipf3, Ykt6

Set: GOBP_RETROGRADE_TRANSPORT_ENDOSOME_TO_GOLGI
retrograde transport, endosome to Golgi
Exact source: GO:0042147
